protein kinase B binding
Gallus gallus, Gene Ontology annotations

Binding to protein kinase B, an intracellular kinase that is important in regulating glucose metabolism.

Identifier: GO:0043422
Synonyms: Akt binding; PKB binding
Parent terms: is a protein kinase binding
Aspect: molecular function
Evidence codes: IBA biological aspect of ancestor; IEA electronic annotation

Genes annotated directly (1):
- BCL10 (BCL10 immune signaling adaptor): enables, IBA

Genes annotated directly: enables, IEA (4):
- CCDC88A (coiled-coil domain containing 88A)
- PINK1 (PTEN induced putative kinase 1)
- TRAF6 (TNF receptor associated factor 6)
- RARA (retinoic acid receptor alpha)
